microRNA set: UGAAGGC
Species: Homo sapiens
Database: miEAA, miRBase Seed family mature

microRNAs (1):
- hsa-miR-6126
